Organism: Homo sapiens
Source: Enrichr library DepMap CRISPR GeneDependency CellLines 2023
Set type: genes whose CRISPR knockout reduces the fitness of a cancer cell line
Resource: https://depmap.org/

Genes (252):
LEMD2, SPMAP1, CHTF8, RIC8A, LMNA, VPS52, TEAD1, KIF14, UTP14A, ZC3H13, CDC25A, NUP58, H3-3B, PPP6R3, RANBP1, LCE1B, TIPARP, POGZ, PTK2, DLST, GP1BB, SLC2A1, ORC3, CIT, KIF18B,
CMC1, PRRC2A, INTS14, SSBP3, ZNF468, ADAT3, AGAP9, SLC7A5, PRAMEF20, INTS15, ATP5PF, KRTAP4-9, TNFRSF8, ESCO2, AQP12B, SPTLC2, PSG4, VPS16, C18ORF21, MTHFD1, COG4, UNC50, ELMO2, ATXN7L3, SPOP,
FPGS, NCKAP1, ARID1A, ATP5ME, GPI, OR10A4, AKIRIN1, ZNF91, EXOC8, RHOA, UBAP2L, UQCR11, GART, SAMD4B, CCDC137, GOLGA6L6, LIAS, UBA5, MIX23, PI4KB, TBC1D10B, NDUFV1, SLC25A5, KRABD5, ELAVL1,
KMT2D, SLC4A7, FLII, ARPC2, AMBRA1, PTMS, RASA4, GNA13, TCERG1, RNF40, NKAPD1, USP17L10, LRRC37A3, PPP2R2A, SNRNP48, TRNAU1AP, SERPIND1, EXOC2, LUC7L2, TXNRD1, POT1, MCMBP, TIMM8A, OTUB1, BET1,
GUCA2A, H3C11, SPAG5, H2AC7, DYNC1LI1, SPTSSA, H2AC25, POM121, KRTAP9-6, PNISR, GLRX5, CEP55, OR7G2, KRAS, UFL1, SEPHS2, GLMN, PDCD6IP, ZNF143, CROCC, UMPS, AHCYL1, BIRC6, UFM1, UBA6,
IDH3A, TLN1, NDE1, PFAS, UBE2S, CNOT2, UBE4B, H2BC3, IST1, PXN, TIPRL, UFC1, FERMT2, PGP, CAB39, TUBB4B, TNS3, POTEF, ASCC3, ACVR1B, PPME1, KDSR, OR1E2, NDUFA13, PRCC,
FAM25A, ASH2L, APH1A, PSMG1, ARID2, VCF2, H3-4, ARHGAP27, KIF2C, CRAMP1, OR5L2, C9orf78, SRRM2, FOXM1, SFTA2, EHMT2, SLC25A38, PPP1CC, WAC, KRTAP5-3, FOSL1, UBE2V1, SMARCA4, PSTK, QRICH1,
UBALD2, TSPYL5, RGPD4, WWTR1, TMX2, CDK5RAP3, SEPHS1, EAF1, ILK, EEFSEC, HMGN1, PRAMEF18, POTEH, CEP85, VEZT, LCMT1, BCAR1, ITGB5, VPS4A, ENO1, ZFC3H1, ENDOG, ITGAV, SLC39A10, EIF5B,
ATP5MG, GMNN, PPP6C, ZBTB7A, UBIAD1, ZNF593, SLMAP, CERS2, ATXN10, BAP1, TRIP13, CCNF, USP18, LRRC37A2, CYFIP1, ASF1B, ZNHIT1, COA5, GOLGA6D, TSC22D2, RFC1, CAD, NFYA, RIPK3, RAB10,
SEPSECS, HNRNPA1L2, THRAP3, DYNC1LI2, PDCL3, ANAPC13, LGALS9B, EPC2, INTS13, CNN2, TAFAZZIN, ADSS2, CAMLG, ODR4, CD2BP2, CTC1, MSL1, DOCK5, CDS2, GOLGA8N, HNRNPA1, GOLGA8R, TPRKB, VCL, COG2,
TACC3, H2AC8

Gene list: SNU-410
